# ATF3 (activating transcription factor 3) (part 3 of 8)

Organism: Homo sapiens
Source: GTRD 20.06
Method: at least one ChIP-seq meta-cluster of the factor in the promoter, -1000 to +100 bp from the transcription start site

Bound genes, continued:
VPS26C, NRG1, PTCHD4, PKIG, ACKR1, AC008264.2, CISD3, AKIRIN1, GPER1, PCBP3, RTN4R, FSCN2, SMAD7, HAS1, UNC119B, ENSG00000279817, PCDH18, ENSG00000258224, MIPEPP3, EBLN1, ENSG00000223398, GJD2-DT, NUDT5, FALEC, AC134312.3,
ENSG00000236936, IL5, NEDD8, DYSF, AC117944.1, RNA5SP44, RORB, MRPS34, NELFE, ZNF221, LINC01336, SSR4, AKT1S1, RPL28, GGT7, KATNA1, ENSG00000245468, PPP1R12C, LINC01778, MIR5695, VPS52, ENSG00000221571, EHF, CUL2, AC006026.3,
ENSG00000229647, TCF15, G6PC3, ATP1A2, ARPIN, LOC100421259, SNRPE, ENSG00000255465, TMEM71, NIPA1, RECQL4, AC012366.1, SNORD58A, STEAP2-AS1, AC025283.2, IFITM10, EAF2, ENSG00000271980, IRF2BP1, LASP1, ENSG00000270344, TCP1P3, AC145285.6, ENSG00000251521, ANKHD1-DT,
PRPF18, SEMA3B, SLC66A3, DCLK2, ENSG00000270507, ENSG00000247311, MAP2K5, ZNF577, NAA25, ENSG00000269473, ORM2, ENSG00000251467, LINC02684, MIR4757, TSPYL4, WDR12, ENSG00000258685, CSE1L, ZNF564, HOXD13, USP15, SLC25A1, TBC1D5, PELI2, ANAPC7,
SNORD55, LOXL2-AS1, ENSG00000260340, PIANP, LBH, AC108134.2, ERRFI1, PTPN13, UPRT, HSF1, MGC16275, USP38, ACOXL, SUGCT, ENSG00000273724, ENSG00000258336, ENSG00000227938, DHX29, EXT1, ULK3, IGF2BP1, RAB3A, PYGB, DKC1, NIPSNAP2,
STAMBP, SORL1, AP3S2, CRISPLD2, KAT5, ENSG00000259205, RPL36A, AC009093.4, RN7SL304P, SEMA5A, GGT6, ENSG00000261029, ZNF677, MESD, ITPR3, RGS5, CPB2-AS1, LINC01686, UNC45A, PABPN1, CDKL5, TMEM59, ENSG00000183514, LINC02899, STIM1,
ZNF818P, ERO1A, SEMA6A, DGLUCY, STAU2, LRRC37B, ENSG00000254670, ATP13A4, ANXA2R, MTERF3, ZBTB1, PPDPF, RPL9P32, MASTL, CD83P1, AF129408.1, AMOTL1, URGCP, REEP2, KRTAP4-2, WDR46, EIF1P5, LOC124900256, STX10, RHBDD2,
ENSG00000260706, NUP98, CHMP4C, SLC35B2, PHKG2, AC083843.2, MIR4672, ALG13, VPS13C, CALCA, RIMS2, AJ003147.2, RPL34P29, HSPE1, MFAP1, LOC101928053, ENSG00000257599, PRKAG2, ENSG00000250222, MAST1, NUP35, NFASC, ENSG00000253666, SOX12, ENSG00000257052,
CACTIN, MIR3619, RFKP6, TRPC3, ENSG00000174840, TUBGCP2, DCTPP1, TBX18, RFFL, SAA2, ENSG00000268230, AC034102.3, MED7, SCAPER, ENSG00000224080, GOLGA3, LINC00173, FAM3C, ENSG00000273596, CDK8, ENSG00000259585, AC021146.12, SRSF10, TRPM6, SPIRE2,
TSPAN13, RNA5SP353, DOK7, TSPO, RFC1, ENSG00000279689, PRIMA1, AP001453.1, RN7SL2, IQCF1, CALM3, SDHAF4, MAP1S, MIDEAS-AS1, RNF125, SCAND3-AS1, CMPK1, ARPP21-AS1, ENSG00000250634, WDR45, ENSG00000224786, ZBTB34, BX539320.1, AC134349.1, RAB33B-AS1,
ZNG1E, ACSL3, MELTF-AS1, EHD3, PPP4R3B-DT, SLC33A1, Z93930.3, TATDN2, AL121790.2, CDC123, AC078842.1, DPY19L2P3, ATOSB, CALHM2, AC005154.4, MIR770, LINC01365, ENSG00000233008, AC243829.2, CTBS, LINC01728, AL132711.1, RNU6-628P, KRT18P55, NAGLU,
ENSG00000257005, TOR1B, TRAF3IP2-AS1, NLRP14, TPBG, DCTN1-AS1, ADPGK, AC007193.1, MAN1B1, ENSG00000267334, ELF4, TSHZ3, ENSG00000259753, NEK4, ANKLE2, LOC105374780, H2BC7, MAP3K5, MIR3165, AC013731.1, R3HDML, IL17RD, LINC00601, ADAM22, AC004069.1,
BROX, ENSG00000271361, CAV2-DT, GRAMD1B, TTC39C, TBCA, RASSF3-AS1, TFRC, ENSG00000229559, ENSG00000279691, SLC12A2-DT, DYRK1B, RESP18, AC108136.1, CCDC33, TNRC6B, AC242022.1, MN1, ACTG1P14, PHACTR2, SNHG17, ENSG00000236617, CLK4, AP3M1, RPS15AP14,
LOC105370764, CD59, FHAD1, AC007728.3, PXMP2, HMGN3, SERPINA11, LINC02766, HOXC4, EIF3H, GALK2, RPPH1, CCM2L, TMEM120B, GGNBP2, FLT3LG, AC091180.5, SEPTIN8, ARNT2, C19orf38, TWSG1-DT, ENSG00000215486, AC018653.3, SNORA80D, SBSN,
ENSG00000254692, TAS1R1, AGAP1-IT1, CENPV, IFI35, XKR6, OTUD7B, KCNN3, RIMS3, JPT1, ESPL1, EFCAB13, GNG2, ABCC13, RUSC2, STK4-DT, ENSG00000166848, ZNF699, PGAP4, ARPC5L, XYLT2, VAV2, SMG8, ENSG00000234688, VDR,
GNAO1, CDHR4, LINC02577, GRSF1, TBP, HAUS4, RDH5, ENSG00000283321, LGALS8-AS1, AMD1, GMDS, MAP3K7, PRKAA1, LINC01690, RPL14P3, TIGAR, HPD, TBC1D9B, MORC4, ENSG00000270411, MRPL12, KLK13, ENSG00000267335, GBP1P1, TMEM101,
CRABP2, SAMD11, H3C6, AC090409.1, AC090772.1, LINC02093, FZR1, TIGD6, ENTPD4, DDRGK1, AC022509.3, LRRC9, LINC01270, EFHC1, OPN3, ENSG00000276960, INO80C, LINC01980, RAVER1, CALM2, IL13RA2, ENSG00000259066, REX1BD, SRP72, CCNA1,
ENSG00000232793, LOC105372424, AC243829.1, HOXD9, CTCF, AC064836.2, DEFB1, EFHC2, AL590714.1, JMJD7-PLA2G4B, ENSG00000232098, C4orf46, ENSG00000282508, TUBGCP3, CCT4, ZBTB42, MAP4K4, SNORD65, DBNDD1, KCNA6-AS1, NXF1, ENSG00000228393, NRXN3, ZSWIM1, ENSG00000233109,
APEH, RN7SL494P, RNFT2, CHMP6, AC109492.1, DNAJC27, HOXD8, TRPM3, AL590867.1, CHAC1, ILKAP, BDP1, ZNF789, SMIM14, RN7SL290P, CNGA1, ENSG00000234636, AP006621.1, DYNC1H1, ZNF783, ENSG00000272662, GSE1, KNOP1, TSPYL2, AGL,
PRRC2A, LYSMD3, ERCC8, AC051649.1, ATAD5, EXTL3, ZNF516-AS1, DTX3, SYT3, G0S2, CHD7, JTB-DT, RNF31, ZNF516, CDH4-AS2, AC099684.3, ENSG00000230955, N4BP2, RBM39P1, GLMP, GADD45GIP1, WDR41, CCDC144A, ZNF839, MRPS9-AS1,
TIGD1, DHRS9, SKP1, IBA57-DT, ZNF296, DLG1, KAT8, ENSG00000220986, PHF24, MYO1H, AC004771.4, NIFK, UBE2U, AP003469.3, NEIL3, RAB14, ENSG00000235159, CENPF, C19orf48P, PLEKHH1, ERLN, CFAP43, ENSG00000219391, DLL4, SYNE1,
MAP3K2, U8, MRPL53, Metazoa_SRP, TIE1, LINC02958, CSNK1E, ADPGK-AS1, POLDIP2, AGPAT2, FSTL1, EMC1, HOXB-AS4, SLC30A5, UFM1, LPXN, TPO, FUZ, SDSL, USP25, AL161938.1, AC126755.3, ENSG00000256984, LINC02130, CTNNA1-AS1,
CT47C1, ENSG00000237436, RBM3, ZC3H7B, AL157392.3, ELMO2, DERL1, IREB2, GBP5, TOMM5, RAB40B, OTUB1, RAB43, TRGV11, ENSG00000279174, NUP37, RALGPS2, KLHL32, PIK3CA, DIP2A, SNORA84, MYO18A, NDUFC2-KCTD14, MT1A, RPL27P4,
ARHGAP31-AS1, SNORD114-5, AL136131.2, LRRC8C, AC006372.2, PLEKHH3, ENSG00000280233, RPL7AP8, MVK, COX7B, EEF1AKMT2, PHAX, SLC25A11, MIR4519, MED4, SLC22A7, ENSG00000237054, KHDC1, RASSF6, CHPF2, MRPS18B, KCNN2, MIGA2, LINC02722, RNU6-918P,
PRDM9, MYO3B-AS1, APBB1IP, ENSG00000229862, CDK20, C11orf91, AC004466.2, CDH1, AL359979.1, ENSG00000235013, ZNF606-AS1, ENSG00000238049, ZBTB25, ATG14, SLBP, MAP3K4, NUDT13, ENSG00000279014, SNHG28, IGFN1, AC100835.1, WDR18, ESPNL, OTX1, KIF20B,
TSFM, ENSG00000248235, PCCB, TMEM123-DT, MIR2113HG, ENSG00000233673, SPATA1, ZNF740, SATB2, RNA5SP241, ENSG00000228169, AC104564.4, WDR76, CLIP4, TTC41P, UBE2Q2P13, ADGRF3, PPP1R3E, BCS1L, IGSF9, KCTD10, ENSG00000256615, CFAP144, CDK5R1, CORO1C,
LINC02863, TBC1D2, MRPL40, ENSG00000255823, SLC9D1, ANGPTL6, LOC107986178, SYNGR4, ENSG00000261227, BZW1, ENSG00000250825, GPAA1, ZNF75A, SPRR2D, KNTC1, AC022146.2, SNORD59A, TRPV3, AC005779.2, MMACHC, FLJ13224, NOL10, ENSG00000229036, PIP4P2, LOC101929408,
DNASE1, TSEN34, NCAPH2, MICOS10-DT, CLCF1, SPRR1B, ENSG00000231856, TMT1B, CENPB, FOXRED2, AL136309.4, MIR4513, AL360012.1, RNA5SP324, LOC124907725, KRTAP5-AS1, RPS19BP1, ZNF200, MIR153-1, MBD2, BUB1B, ABCE1, KLF15, ENSG00000226668, ALG3,
RNU4-64P, KIF3C, GSS, WASH6P, PRIM1, DENND5B, ENSG00000270761, CLIP1, MARVELD1, SLC25A12, ENSG00000198526, MIR3663, MAST2, ENSG00000267986, SELPLG, TTPAL, C3AR1, PDCD5, ENSG00000259712, SLU7, TTLL6, RBM38, ENSG00000263917, DDX6, AL135923.1,
ENSG00000227118, GMCL2, MIR4478, PXN, PAGE4, ENSG00000242162, ACER1, CHCT1, COQ8A, NEURL1, TTF2, FTL, VPS9D1, CLDN7, ZNF830, PRKRIP1, THADA, ENSG00000232117, UBE2V1, TIPIN, C12orf42, ADAM19, TTC29, SEMA6B, ENSG00000250622,
FGGY, CCDC186, NRIP1, MT-ND3, ENSG00000241146, TNNI2, WDR55, DHCR7, ENSG00000200084, ATP11A, HSD11B1-AS1, AL592430.2, AC005180.2, ENSG00000279044, ENSG00000266188, TRGJ1, SLC25A35, ENSG00000224358, SRRM1, PDP1, SNX7, TMEM115, ZNF418, ENSG00000255517, CLEC16A,
SERPINB1, ESR2, ENSG00000229325, UAP1L1, DENND2D, PLOD2, ENSG00000255254, AP003555.1, SHC1, DUSP15, LPIN3, OGDH, KIFC1, AC134772.1, RPP30, LINC00960, NDUFV1-DT, ZNF678, ENSG00000280212, ENSG00000257800, ENSG00000261423, RSPRY1, ZNF792, PON1, PACC1,
UMAD1, Z97205.2, AP002840.2, GPHRA, CCNY, LUC7L2, SEMA3A, ATP5MF-PTCD1, ZBED5-AS1, QPRT, TSPAN7, UEVLD, ENSG00000267858, CFAP251, COLGALT2, ENSG00000235361, CCDC51, AL121944.1, IHH, BRCA2, AC005832.1, LINC01467, PTER, HRH1, AC027702.1,
AJUBA, MDM4, CFAP46, ZNF544, NABP2, ZFP37, GOLGA4, COX6CP18, SNX4, HTR1B, LINC01347, CDH8, MAPK13, CPN1, TTC12, GOT2, GMPPA, SMIM10L2B, SMURF2, ANXA6, RPF2, ENSG00000255054, C1orf50, MYO18B, TRAM2-AS1,
TMEM114, MARVELD2, MALSU1, PLXND1, ENSG00000251015, DLST, WNT11, ENSG00000268061, ENSG00000267452, MIR615, CABP1, NPC2, KRT18P23, CHCHD1, MIR4479, RPL24, CDKN2D, LOC124904795, ENSG00000281010, RBIS, AC004231.3, CYREN, ZRANB2-DT, LINC00639, CUL9,
TIMP1, RABL2B, PMPCB, ARID3A, RMC1, AC138512.1, GUCY2GP, PTGR1, TRMT6, CFAP184, KIAA0232, ETNK1-DT, GTF3C4, LYSMD4, CALB2, C2orf69, SLC2A13, MRPL57, PHTF2, EBNA1BP2, ASGR1, PHLDA3, GPAT4, PTP4A2, RNA5SP67,
S100A3, RASSF4, MTMR14, SLC38A10, LRG1, SNX11, LINC01124, MIR1208, RPL12P12, GALP, ZNF337-AS1, LINC03014, MIR641, NPFFR1, P4HA1, ENSG00000283619, AC113331.1, DHX15, LRRC58, PTBP3, ENSG00000251164, ENSG00000279237, WFDC1, HLCS-AS1, ZIC1,
GLO1, PNMA3, SLC9C1, PHF23, AGPAT3, PTPN1, GMCL1, BAHCC1, SNRK, ENSG00000205622, AC012513.1, MBLAC1, AGPAT5, MCIDAS, CKMT2-AS1, AKAP5, PAM, RNF103, CD46, RRP36, LOC124900306, PAFAH1B2, OPTN, IFNL1, TRIP6,
MIR4434, GGN, AL358393.1, GNL1, ENTPD8, ENSG00000283485, LIPT2, CTDNEP1, PARS2, INHBC, SEC61G, ZNF2, AL009181.1, ENSG00000258982, BRD4, RHOV, LINC00351, ERBB3, RAN, EPHB4, SMKR1, HNRNPU, ITFG1, KCTD3, COL6A3,
PINK1, DRD4, PLS3, NRSN2, ENSG00000234509, LRRC74B, PNP, ZNF317, TBC1D1, ANO3, POMGNT1, XPOT, PRSS56, CMTM7, RPS18P5, HPN, HSD52, PINLYP, LGALSL, PRRX2-AS1, ENSG00000270591, RNF222, SPDYC, ZBED4, TDRD6,
LINC01111, EIF2AK4, PRICKLE1, ACTR1A, CAMK2G, ATP1A1, BCL2, HLA-DMA, CLDND1, RNF38, GNG5, ME2, OVOL1, ARPC4-TTLL3, CEBPA, CFAP95, ENSG00000253917, ENSG00000261431, HIRA, COXFA4, ENSG00000249973, RBL2, DCTN6, TMC4, CCT8,
OTUD3, AL451085.1, LINC01169, FANCI, FMNL2, CDC20-DT, LOC124904669, DEFB124, SCAT2, GSK3B-DT, RPS2P29, QDPR, PTPRD-AS1, CYP4B1, ENSG00000250299, CYP4X1, LHX4, GRPEL1, HIGD2A, UCP2, AL137784.2, AC113418.1, ATP8A1, NREPP2, NCK2,
RASD2, TK1, LCMT1, ENSG00000225513, ZNF365, LINC01227, CRYGS, SEC14L2, ENPP5, ARAP1, IKBKE, STK24, HECA, ZDHHC23, LOC100420385, PRDM16, AL031668.1, AC008937.1, ENSG00000185221, ENSG00000281039, SAMD12, DZIP1L, ENSG00000282728, FKBPL, RBM8A,
ENSG00000215483, KLF3, MIB1, CTH, ENSG00000260382, ZNF440, ENSG00000279069, SPA17, ENSG00000272195, ENSG00000236527, KYAT1, STYX, MYG1, AC111182.1, LOC124903418, TF, KRT18P5, ACTN1, CWC27, TTC3, MFAP2, CEP78, ALG8, C6orf120, PUM2,
ENSG00000225760, UBXN1, AC005379.1, MRPL48, TLL1, LAMC1, UBR4, IRAK4, ENSG00000258990, GLE1, FSIP1, CNIH1, SOHLH1, POLR1C, ANPEP, PHKG1, ENSG00000235243, HDAC8, SLC10A7, C20orf141, EIF3J-DT, CPT2, BTF3, ENSG00000233203, FAM86KP,
ITGB3, KITLG, LOC100420011, PNCK, RCSD1, CAPG, GALNT12, AF111169.2, MPZL2, ENSG00000226386, STAR, LOC100631243, SLC12A8, POLE3, ERC2, ENSG00000259609, HACD3, MIR487B, UNC5C, TECR, RN7SKP276, LOC124903956, ENSG00000272438, UNC93B5, DR1,
AC074138.1, FAM161A, ENSG00000278773, NTSR1, SLC29A3, ENSG00000241095, PRNP, LINC00910, TIGD4, EIF4E2, MIA3, STPG1, SEC24B-AS1, IL18, EFR3B, TRAPPC8, ENSG00000268750, VPS51P14, HRK, NHERF2, SAT1, HMGB2, ENSG00000232065, UFC1, CDKL3,
CNNM3, LINC01972, CCDC146-AS1, AL592146.1, KIF22, PDCD6IP, SNAI2, GJD2, ENSG00000255270, DYNLRB2, KBTBD13, KCNIP2-AS1, TP53INP1, MFF, PDS5B, CDC20, PKMYT1, TMEM179, BTBD6, CD2BP2, ENSG00000277511, LINC01140, HTRA2, RAD51AP2, ENSG00000239801,
HES4, RIBC2, LINC00690, SNX17, FRS2, ENSG00000259370, PRKAR2A, PAK4, LINC01010, VWA5A, MIR3667HG, MIR3183, SOAT1, HNRNPUL1, SHB, TELO2, LINC01524, ENSG00000280010, TSSK3, AARD, Z93930.2, NCKAP5L, CKB, CENPO, CDK17,
LINC03235, PTTG1IP, DLGAP4-AS1, FBN2, RPP21, CCNB1, ENSG00000278952, SH2D3A, IKZF1, TIRAP, HYPK, ZNF22-AS1, SMAP1, IKBKB-DT, SRRM3, ENSG00000256804, MVD, ENSG00000235042, EZR, PLTP, CAV2, WBP2, LRP8, RAB13, NLRP11,
PRP4K, AL138895.1, NOP14, PRCD, MLF2, DDB2, PPP4C, NPR1, ENSG00000259053, ZYX, AC135050.4, GMEB1, MDH1B, AQP7, HERPUD2, KPNA3, EEF1A1P17, TLCD3B, PAXIP1-DT, LONRF3, ZNF99, LEPR, GEMIN5, AL357314.1, AL353604.1,
DNAJC5, RNPEPL1, QTMAN-AS1, METAP1, MIR3153, RILPL1, SEMA6D, PDE6B, SPSB1, ENSG00000255104, FOXA1, PXDC1, ENSG00000258271, ENSG00000258465, RNU6-316P, GNL3, NEDD8-MDP1, BCAR3, KDM8, AL590408.1, IFIT3, NDUFAF3, RTEL1-TNFRSF6B, FOXN3, SLC39A13,
ENSG00000264589, NUDT8, AC010320.4, CAST, ENSG00000227685, LOC105370954, ENSG00000228015, AP4M1, ARIH2OS, TMEM53, ZKSCAN3, AC073842.1, INTS14, GSPT2, MAFA, HEATR3, MTMR11, PCDHB1-AS1, RANBP17, TYRO3, LRIF1, SMC4, ENSG00000229754, COQ3, ENSG00000273341,
OSER1, CSHL1, ADAR, PMAIP1, PNPLA7, ENSG00000233025, LOC124906209, ENSG00000274973, ENSG00000266202, ICAM4-AS1, SUN2, AC022007.1, RNY1P1, LINC01204, HMGB1, ENSG00000231584, IER5, HGFAC, CCK, ENSG00000262302, ENSG00000236008, TBC1D14, ENSG00000237236, MIR570, FAM111A,
AKR1B1, LINC02912, FBN1-DT, CD8A, SLC2A1, MMGT1, SLC27A3, ZNF449, ZNF621, MIR4439, AQP11, LDC1P, MIR3945HG, PPP1R3B, ZNF680, ENSG00000274086, AP003467.1, ROBO2, SLC25A6, DNAJC17, PPP2R2D, SLC9B1, TMEM54, OLFM3, LSM14B,
HECTD1, AC090539.1, KRT18P18, TRIM39, NME7, AC074032.1, ZNF254, N4BP2L2, DSE, RASL11A, ENSG00000227589, MAP7-AS1, ZNF761, NT5DC4, LOC124903629, RNF14P3, CNKSR1, COPS7B, SCARA5, SCN3B, ELMOD2, LINC02055, ENSG00000277188, RPS15P1, NXPH3,
NDUFB5, FAM117A, SOCS3-DT, AL596223.2, CUX1, AL450992.1, LMO1, MIR208A, HSD11B1L, MIP, XPC, ZNF121, ARSD, CYP4F3, ZC3H11A, ARID1B, ZFP42, ENSG00000281311, GPR162, BAD, ZNF717, ACER2, CLCNKA, ENSG00000257966, EML3,
NQO2-AS1, MIR141, RNA5SP131, UPP1, ENSG00000271335, CGN, S100A14, PKD1-AS1, RAB11FIP4, LINC02090, S100A5, SIRT6, ENSG00000267658, NAV2-AS3, ABL2, IPO8, AC008875.1, NRAS, POLR3E, MYL6B-AS1, CRYBB2P1, SIPA1L1-AS1, LINC01117, RAB40C, TJP2,
CETN3-AS1, SELENOK, ENSG00000241143, ANKRD31, PDXDC1, GNAL, TBX3, TMOD1, LOC105369728, MBL2, ENSG00000230227, LOC124905092, LRIG2-DT, KDM3B, H2AC12, SLC6A9, SRD5A2, AC013394.1, AC104123.1, AC118755.1, KRT6C, OBSL1, FLVCR1-DT, MED23, SLC11A1,
SMG6, ASB9, FCGR3A, AGBL1, DNAH11, AC009407.1, LINC02984, TMEM8B, C1orf167, ENSG00000225447, ALDH2, H2BP3, ENSG00000249216, IL17RE, CLDN18, PRANCR, ZNF286B, PODNL1, HSD3B7, AC005606.2, AL353803.4, RREB1, CRTC3-AS1, DKK2, GPR20,
TRIP10, MRPL51, ENSG00000248050, SNRPB2, ENSG00000206145, ADAM2, CEP83-DT, AJ003147.1, ENSG00000252139, RTCA, WASHC2C, CDC45, RPL21P98, NSL1, PAG1, AL590787.1, LOC124903667, ENSG00000271299, NUB1, MIR4645, TMEM200B, MTX3, AC106037.3, ENSG00000269495, ITGB7,
GRIN1, AC004946.2, MBTPS2, SPACA9, MDFIC, AC100793.2, ERAL1, ENSG00000232298, NBN, ZNF614, LINC01258, TMSB4XP4, PHLDB2, NMU, ENSG00000254233, DYNC2LI1, AC048344.4, PCDH7, GNA11, LOC105369306, LENG8-AS1, IZUMO1, FKBP1C, AC084262.1, LINC00184,
AP005329.3, GPRASP3, CCDC102B, AC093620.1, HLA-DPA1, GXYLT2, MAPRE1, CLIC3, DARS2, ENSG00000256591, OR1X5P, CSTF1, KDM6B, ALG1L2, LINC01609, UGT2A2, ENSG00000231167, SLC16A6, UROC1, SUGT1P1, CASP6, MACF1, GXYLT1P5, ENSG00000262001, POLR2J4,
SAC3D1, RHOT1, SUGT1, DGUOK, REPIN1, SUGP1, SLC30A9, SNHG10, ENSG00000272205, COMMD1, IGLV9-49, RNF217, REST, FEZ2, CCDC3, MIR548AA1, CACNA2D1, FBLIM1, LOC101927661, LOC400347, RPL11, AC007881.3, CFAP91, CCDC9B, AC024267.6,
ENSG00000223669, AGAP1, ODF2, TSC22D2, PPFIA4, AC012615.1, AC010336.1, CDC14B, FASTK, ZNF433-AS1, GREB1L, ENSG00000234811, ENSG00000262560, TXNDC9, MIR3613, MIR662, LOC124902860, FBXO28, SFXN3, ENSG00000249819, ULBP2, ADRA1A, ENSG00000264920, SLC46A1, MICU1,
AC005256.1, LINC01409, ERCC1, RABL2A, DECR1, AC092422.1, ITFG2, TTC34, RNU6-63P, MAP3K3, FDX1, AL035420.3, IGFBP3, OGFOD3, MT-TM, PRSS3P1, VWCE, ARHGAP40, SLC16A13, ERCC6L2, AEBP2, AFM, ZC4H2, SF3B3, COA7,
DDB1, CCNDBP1, WWP1, SNHG25, PLEKHB2, RNU6-44P, IL40, ENSG00000235549, VSTM5, DYNLT2B, TPM3, PSMD13, ZFAND2A-DT, ARHGAP5, ME1, POLE, AC022784.3, RNU7-188P, AC026471.1, AC011498.6, ATP5MJ, MYEF2, LATS2, USP43, UGT3A1,
PFKFB2, RASAL2, ENSG00000269460, AL138478.1, TDRG1, ENSG00000231153, RER1, PER3, ENSG00000227910, MRPS14, TBC1D10A, LEMD1, C10orf105, GALNT18, ZNF155, CYKILR, CHRNA6, CTU2, AC079598.1, LOC124907890, STAT5A, ENSG00000243479, FAM193B, H2BC3, CBLN1,
FBXO10, EPS8, SCARNA3, INSL6, MACROH2A1, ALKBH6, H1-10, RBM43, BTG2, HPSE, POMK, CPNE2, GPX5, ENSG00000256077, UBE4B, CBX4, DNAAF5, RNU6-1055P, ENSG00000271784, UBXN11, TM9SF2, MBD4, ADORA2A-AS1, UBE2F-SCLY, HNRNPD,
MKX, RPL7A, CIB1, BACC1, RACGAP1, RAB1A, SNORD26, CBX1, PLAAT3, AFF4-DT, LINC01757, APBB1, TNS2, GLRX2, IL10RA, PAEPP1, USHBP1, ARL6IP1, SS18, NOD1, MRPL41, TFDP1, MRPL20, ZSCAN1, AL589739.1,
INCA1, ENSG00000257327, AC010333.3, BLOC1S5-TXNDC5, MRPL49, ZNRD2, NPEPPSP1, NCOA3, PDCD2P1, MIR93, SLC1A5, NMT2, CUL5, HNRNPH1, ATP6V1G2, JPT2, ENSG00000259984, ZDHHC4, AC005355.1, PPP6R1, DYNC2I1, ENSG00000259315, ENSG00000253543, LZTS2, LOC102723834,
EDEM3, ENSG00000271576, ENSG00000273800, LOC105274304, RNASEK, CDA, TMUB2, EVC2, DPM3, MAPKAP1, AL158071.5, ENSG00000166272, TRMT1L, DNER, LINC00877, NXPH4, PLIN1, SEMA4C, RSBN1L, ENSG00000177738, NELL2, LINC01116, MOB4, GALNT9, TOMM34,
TMEM132B, BTBD10, PVR, RPL26L1, ENSG00000279840, BTBD2, ZNF628, ZBTB44, ZFHX2, NMT1, ENSG00000219993, FBXL8, USP1, RN7SKP110, C1QTNF2, RGP1, CPNE7, TUBG1, SYMPK, ENSG00000213866, KLHL13, ZBED6, ENSG00000280193, RBFA, RTL10,
LIMA1, ENSG00000280122, NDUFB2, HNRNPH2, CARMIL3, UCHL5, PPP1CC, ENSG00000234518, PRR14L, AKAP9, PIK3C2A, PDPR2P, AL445685.1, XAB2, RNU6-92P, ENTHD1, MRPL35, ELFN2, RCE1, ARL2BPP10, PPHLN1, LINC02987, MPC1, DNAL4, CFAP418-AS1,
VSTM2B-DT, CLK2, PPP2R2B, CHTF18, RAB3GAP2, SHC2, GSTZ1, ENSG00000259349, LINC01504, RGL4, CIPC, ANKS6, CDH13-AS2, LOC124900372, CENPS-CORT, TSR2, CYP2AB1P, COXFA4L2, LINC01502, SPEG, SPAG4, ORC1, AC068675.1, MOSPD2, NFIB,
ENSG00000230204, SEPHS1, ENSG00000247844, MIB2, VGF, KCNIP4, MREG, ENSG00000224614, SELENBP1, VRK3, SNRPD2, AP2M1, AC244517.11, OPALIN, PPP1R13B, XPNPEP3, RNU6-269P, EDIL3-DT, ENSG00000261437, TAF10, ENSG00000144455, NFYB, DRC8, RASGRF2, CHMP1B,
FKRP, AC135012.2, OSBPL10, POLR2J2, MBLAC2, RNF224, SNTB1, AC104777.1, AVPR1B-DT, AL023806.1, Z94721.1, KMT2B, TSN, IPO9-AS1, ENSG00000233058, TMEM182, LOC124900275, CAMKK2, SYNGAP1, LINC01013, CAMTA2, NAALAD2, PAFAH1B1, RNASE1, TRMO,
MAMSTR, E2F3, CACNA1B-AS2, POU6F1, HERC2P2, C2orf72, RDH11, NIBAN2, L3MBTL3, CORO6, S1PR3, CD58, WDR53, DDX11L17, RPS18P3, ENSG00000241946, LINC01586, LMBRD1, ENSG00000226592, IKBKB, TST, SMUG1, AC016737.2, ZCWPW1, PCBP4,
TCFL5, ROR2, AC106028.2, POGLUT1, AC010997.5, GCNT2, JTBP1, ATP5F1E, RNF216, AMN1-AS1, RBM28, FECH, VPS51, FBXL16, AL592430.1, PLEK2, LOC642361, SNORA48, PRPF40A, LMNTD1, FLNC, ZPR1, PIK3R4, PEX5L, ENSG00000275942,
GOLPH3, MRPS25, ABCC9, ALPL, RCOR1, PDCD1LG2, PPP1R12A, NAIF1, EBLN3P, SPSB3, MIR181D, ARL6IP4, CNPPD1, CNEP1R1, TET1, ST6GAL1, MYL5, SYNJ2BP, SEC24B, ZNF496, FAM135A-AS1, MYO5C, BAG3, AC108102.1, AC007292.3,
NPTX1, ARL4D, IGSF1, SH3BP2, AC104521.1, AC004522.3, SPCS2, KIF18A, CDYL-AS1, USP33, ENSG00000263096, POLR2H, PEA15, TRIR, DCXR-DT, VSTM2A, GALC, KCNA5, ENSG00000272916, ENSG00000228044, CCDC28B, MAPK9-DT, ENSG00000257720, TMEM119, TP53INP2,
BBS12, CLPX, STAC2, SLC12A6, NOS2P1, CELSR1, CDON, BBOF1, NALT1, BOLA2B, RN7SL160P, TMEM109-DT, KRT8P45, ENSG00000225122, SMC6, JUND, AVPI1, ENSG00000203497, CBLN4, SORBS3, ATXN3, ENSG00000253232, ENSG00000267786, TRAF1, PRPS2,
MTHFD2, SLC7A6OS, PSMD7-DT, MYCBP2-AS1, CACNA1F, RASSF8-AS1, ZFYVE26, AC017100.1, SRSF6, CHRDL1, OR4C4P, ENSG00000255642, LINC03100, ZNF548, RPS2P7, GPHN, MNX1, LAMP2, FAS, DCTN5, NXPE2, SLTM, ENSG00000267598, ABI2, FOXP1,
FAM225A, CREBRF, OBI1-AS1, MIR584, AL160408.4, DTYMK, GFI1B, LOC105372430, ENSG00000233497, SYS1, CMTM5, RASGRP4, ERFE, CHMP4A, SENP8, PTHLH, MAD2L1BP, HBS1L, ENSG00000263873, SEC31A, NR2F6, ZNF236-DT, NME1, SUSD4, AL050320.1,
LINC02482, ASH2L, PPAN-P2RY11, TBX20, ENSG00000233858, POLK, PTBP1, TMEM100, SMC3, AP006748.1, SLC2A6, RPS13P4, TADA2B, NME1-NME2, IGHVII-30-1, AMMECR1, IGLVV-66, BNC2-AS1, SPTA1, LOC100422398, KCTD14, ICAM2, AFF1, ENSG00000280893, AL121890.5,
PIP4K2C, APOF, MAPK1, ENSG00000254064, LSM4, AL079307.2, LINC00917, ENSG00000255835, TLN1, ARAP3, B3GALT6, ENSG00000264668, ZNF19, LRRC40, LOC105374308, MSH3, LSM8, P3H4, JMJD1C, ATXN2, POLR2M, GPX1, KIF21B, ENSG00000248590, TMCC2,
PNRC1, GTF2H3, TOPBP1, STEAP3, CMC2, LOC124905119, RN7SKP122, STARD5, NDUFS5, AFDN, S100A16, ENSG00000268751, DXO, VSIG10L, ITSN1, HCG15, LINC02280, EML2, TMEM132C, ZNF823, RPS7, SESN1, Telomerase-vert, CLGN, SH2B3,
TPTE2-AS1, SLC27A4, AF067845.5, WDR7, FBXL19-AS1, SRF, C5orf46, OBP2B, AC127521.1, ST20, SCARB2, ENSG00000230515, ZDHHC21, RFTN1, TMEM70, LINC02014, ENSG00000272269, SNORD12C, CEP83, LIPT1, TFCP2L1, NECAB2, AC078929.1, F13B, ENSG00000219507,
IFT70B, ENSG00000219681, ELOB, AC010271.2, GET1, MTND1P15, DACT1, CFAP410, ENSG00000260774, ENSG00000248121, GNL2, BRCA1, KLC1, ENSG00000266486, RNU6-218P, AC109349.1, AC010504.1, EGFLAM-AS5, TP53I3, ARRDC4, KRTAP5-5, SLC71A2, SPATS2, ENSG00000277957, ZNF582,
EML1, KLKP1, AL162171.1, PDZD11, AC078802.1, YTHDF2, PLK2, ACAP1, SLC28A3-AS1, CRPPA, LHB, AL591222.1, SFMBT1, HSD17B7P2, ENSG00000165121, CAPN10-DT, SETDB1, CCDC190, HMGN5, C12orf75, RNU6-120P, RNVU1-21, SINHCAF, WFIKKN1, AC008703.1,
ENSG00000255513, ANKS1A, HPX, MPV17L2, HLTF-AS1, GAREM2, YWHAZ, CFAP54, WDR70, AANAT, CGNL1, TMF1, IFT81, RXRA, PRR13, ATP1A1-AS1, ENSG00000255872, DLX3, DUSP3, AAMDC, PTPRN, MYCBP2, GRWD1, KIF9, PPP2R3B,
ENSG00000254536, RN7SL698P, ACTA1, RPL7AP60, LOC102724159, AC012291.2, XPO7, HYCC2, ANKRD52, DAZL, ENSG00000282988, KLK4, AC073314.1, ECI2, GORASP2, H2BC16P, ENSG00000239969, NXT2, TFF1, POLR1H, ISY1, TMEM30A-DT, RN7SL738P, ITGAV, MRPL37,
UPF2, KLRD1, ZP3, FNBP1L, AATF, AC009309.1, AQP5-AS1, EMC2, CGB7, PDXDC2P-NPIPB14P, UBE2E3, IP6K2, ANKRD13C-DT, NOLC1, INTS6, SMCO4, LINC03021, ENSG00000188185, FNIP1, SPIN1, CRYBG2, RNU2-37P, AS3MT, HCRTR1, ENSG00000234967,
XPA, ENSG00000228175, MANBAL, LLGL1, MARCHF6, IRX4, ENSG00000273106, CRIM1-DT, LINC02289, DNAJC6, DBT, FHIP2B, SHBG, NXPH1, ATP6V0D2, ERAP1, PSME3IP1, B3GNT6, ZNF546, ZNF829, TLR4, PCDHGC5, ENSG00000259464, NEURL4, NF1,
PKD1L2, ENSG00000253549, PREX1, RC3H1, MIR142HG, FAM178B, ST6GALNAC2, ASPA, GTPBP1, GTPBP2, ENSG00000260420, AP001107.3, LINC02321, PCSK1, CSPG4, SLIT3, ENSG00000261514, SNORD114-31, ENSG00000280388, PRMT7, ENSG00000234142, TRIM8, NDUFAF1, RC3H1-DT, RAMP3,
COL27A1, SAP130, SIVA1, DEMA1, TIFA, AL160004.1, ENSG00000277830, NEDD9, ICAM5, PIGBOS1, AC073896.4, ENSG00000228323, ENSG00000279539, NUP210, JUN, MSANTD2-AS1, PTDSS2, COMMD10, ANKRD34C-AS1, LPP-AS2, PAQR3, ENSG00000237831, WDR75, TUBB8P6, SAE1,
HSPB9, CTAGE1, VOPP1, HAUS2, MRM2, ITPR1, TMEM169, DDIT4-AS1, YIPF5, DNAJB8, SEC13, ENSG00000248846, DENND4B, CYP2U1, ENSG00000278334, RN7SL45P, IGHMBP2, MT-TR, SLC30A1, PLSCR2, SLC44A3, AEN, ZNF460, CDC26, AC006557.3,
ENSG00000254086, PTMAP5, ZFP30, INTS6P1, AC026691.1, RPUSD2, DHX40, VEGFA, NUP155, THUMPD2, CENPM, AC018680.1, AL035427.1, DOCK7, RAB8B, ENSG00000229324, GPR75, ENSG00000258785, NDE1, LAMA3, MAG, MFSD1, SLC25A10, MOB2, ENSG00000226933,
ENSG00000258552, LEFTY2, TRAPPC6A, TP53RK, XNDC1N, LINC01817, MSRB3, LOC105370532, ALKBH2, NCBP1, RAD54B, GTF3C5, H4C8, DDTP1, TNFAIP8, YWHAQ, LSG1, EHBP1, LOC124901405, OXA1L, RAB11FIP2, ZNF385D-AS2, CABCOCO1, MIR378A, AC103740.2,
DAG1, LINC01960, AL162311.3, NKX2-8, ENSG00000228667, ZNF436, ELOVL1, AL157762.1, ENSG00000268742, ENSG00000276074, MTPAP, LMNB1, ENSG00000260498, TBX6, MMUT, MAZ, FOSL2, MLPH, TTC33, TAC1, MIR1470, PDXP, FUT5, BMS1P4-AGAP5, CCDC81,
ENSG00000224334, TKT, AIM2, NAMPT, BX284668.6, LINC00327, USP9X, SGK3, GTF2A1-AS1, TUSC1, RPSA, CRY2, MIR3188, CXXC5, COL4A3, KRT19, ZNF710, GRIK1, CCN5, XBP1, FAM193A, GSAP, NPAS3, PLEKHM1, IRF9,
LINC00604, ENSG00000258233, LOC100128362, ENSG00000235035, TRIM16, KRT18P17, GATM, CYP26C1, ITM2B, PRELID3A, ZFX-AS1, ATP6V0E2-AS1, H2AC16, TRAPPC6B, C2orf78, MESP1, SPECC1L, ARHGAP10, ENSG00000259300, GDF6, ENSG00000262660, SLC22A1, STRBP, PPP3CA, ZNF559-ZNF177,
GLUD1P3, MAPK10, CHRNA1, ZBED8, ZMYND19, GEMIN8, ENSG00000214796, ENSG00000248015, SNHG11, AKR1C3, LINC01547, BCL3, BSN-DT, FZD9, TCF3, CDC34, ENSG00000255358, ERLIN2, BATF3, ENSG00000250282, SACK1D, IMMT, SLC9B2, TAF11, TRIM23,
LINC00471, CASQ1, G2E3, LNX1, AF111167.1, ZNF26, ENSG00000260233, CLSTN1, JADE3, PARVB, AL513314.1, PLPP6, AC091173.1, DNAAF3, MIR200CHG, MLYCD, LMLN, FAHD2B, TRABD2B, DDX19A-DT, TNS1, FN1, UBAC2, ENSG00000255145, LINC02542,
B3GALNT2, LIPG, CKAP2, EIF6, ENSG00000257345, FUBP3, PRSS12, NRN1, LOC105377203, PTAFR, AC008063.2, SETD1B, SRBD1, KRT16P3, LINC01132, VASH2, TMEM69, IQSEC2, ZNF619, FAM184A, LINC01929, LINC00602, AP001267.4, AL121612.1, MIR6760,
PDZD9, HEATR6, ZNF529-AS1, PITPNA, GNA13, SLC4A8, PSMD1, LINC01266, GNPNAT1, LYRM9, LOC101927896, ENSG00000254518, SLCO5A1, RN7SL635P, ADAT2, REP15, ENSG00000228184, ZNF175, AC111149.2, ENSG00000279164, ENSG00000227036, C2orf76, NEPRO-AS1, TMEM143, ARHGEF2,
PRPF6, ENSG00000263729, FAM241A, DEDD2, RWDD2B, ACTBL2, CKAP5, SLC25A6P3, KDM3A, DTWD2, ZDHHC8BP, NUSAP1, NKX3-1, BTD, NAV3, FASTKD2, EMC10, LINC02729, AGPAT1, ENSG00000232756, PLEKHO1, LINC02181, AC004870.2, BTBD7, SSTR5-AS1,
LUZP2, NCAN, ENSG00000228432, ATP8B1-AS1, INHBA, SNORD113-7, TNFRSF21, GLYATL1, MIR4661, PCNX2, RABEP2, AC099567.1, PTGES3L-AARSD1, ORMDL3, LOC124906145, MT-ND6, POLR2B, WDR13, ADCK1, GAL3ST3, FARSA, PTPN14, ENSG00000250517, MICOS13, ENSG00000236519
